Gene list: spermatogenesis (GO:0007283)
Species: Caenorhabditis elegans
Database: WormEnrichr library Coexpression Predicted GO Biological Process 2018
Set type: genes predicted for the term from their co-expression with genes already linked to it

Genes (200):
abt-1, abt-5, acdh-8, algn-8, ant-1.3, ant-1.4, B0207.7, B0218.5, B0524.2, C02G6.2, C05C12.1, C06A8.6, C08F8.6, C09D4.3, C10G11.8, C14A4.13, C14C10.1, C18H7.4, C25A8.5, C27D6.11, C27D8.1, C28A5.6, C28F5.4, C34B2.3, C35E7.10,
C49C8.1, C55B7.10, C55C3.4, C56A3.8, cas-2, catp-4, cbs-2, cdc-37, cdc-48.1, cdc-48.2, clp-3, clp-6, cnnm-4, cpb-1, cpb-2, cpb-3, csr-1, cul-3, D2045.5, dhc-1, dhhc-12, dna-2, ect-2, eel-1, elli-1,
F22B3.8, F23C8.8, F25F2.1, F26A1.3, F26E4.5, F26F2.7, F33D11.7, F35C11.3, F36H12.9, F37A4.5, F38E1.3, F44E7.4, F56F4.3, F57B9.8, F59A3.8, F59A6.4, fer-1, frk-1, gla-3, glp-1, gly-14, gpa-16, gskl-2, gsp-3, gsp-4,
H05L14.1, hcp-1, hcp-2, hcp-4, him-3, him-6, hrde-1, hsp-4, htp-3, imb-3, immt-2, K06H7.8, K07A3.3, K09B11.5, K09E4.1, K11C4.1, K12D12.5, kin-21, kin-24, kin-26, kin-5, M7.7, mib-1, mre-11, msh-6,
msp-77, mut-14, mut-7, nkb-2, nmy-2, nos-1, npp-10, npp-14, npp-6, npp-9, ntl-2.2, pck-3, plk-2, pold-1, ppw-1, prg-1, R05H5.4, R06F6.8, R11E3.1, R13H9.6, rga-3, rga-4, rnh-1.1, rnp-8, rod-1,
rpn-1, rpn-2, rpn-5, rpn-6.2, rpt-1, rrf-3, rtel-1, scc-1, scrm-5, scrm-6, scrm-7, sdha-2, sep-1, set-9, snf-10, snf-2, snf-5, snf-9, spd-5, spe-10, spe-15, spe-41, spe-5, spe-55, spe-6,
spe-8, sulp-6, sun-1, T05A7.6, T05F1.8, T06C10.3, T11F8.4, T15B12.2, T19D12.5, T21G5.1, T25B9.4, T25B9.5, tag-191, tag-314, tag-344, tat-3, ttbk-2.1, ttbk-2.2, ttbk-8.1, ttbk-8.2, uggt-2, W01B6.5, W02B12.12, W03G9.5, wago-4,
wee-1.3, wht-4, wht-5, wht-6, wht-8, wrn-1, xpc-1, xpf-1, Y106G6E.1, Y116A8C.24, Y38H8A.4, Y43C5B.2, Y52D5A.2, Y57A10A.31, Y69E1A.3, ZC581.2, ZC581.7, zipt-7.1, ZK354.2, ZK354.6, ZK507.1, ZK507.3, znfx-1, zwl-1, zyg-9
